# abnormal liver bud morphology

Organism: Mus musculus
Source: Mouse Genome Informatics, Mammalian Phenotype annotations of single-gene genotypes

any structural anomaly of the liver primordium formed as hepatoblasts delaminate from the anterior portion of the hepatic diverticulum and invade the adjacent septum transversum mesenchyme

Genes whose perturbation gives this phenotype (8):
- Hhex (hematopoietically expressed homeobox): Hhex<tm1Ngu>/Hhex<tm1Ngu> PMID:11027604
- Mecom (MDS1 and EVI1 complex locus): Mecom<tm1Mmor>/Mecom<tm1Mmor> PMID:9256345
- Hlx (H2.0-like homeobox): Hlx<tm1Rph>/Hlx<tm1Rph> PMID:8557196
- Map2k4 (mitogen-activated protein kinase kinase 4): Map2k4<tm1Lizon>/Map2k4<tm1Lizon> PMID:9618507
- Icmt (isoprenylcysteine carboxyl methyltransferase): Icmt<tm1Hzo>/Icmt<tm1Hzo> PMID:12105862
- Gata6 (GATA binding protein 6): Gata6<tm1Sad>/Gata6<tm1Sad> PMID:15767668
- Ncoa6 (nuclear receptor coactivator 6): Ncoa6<tm1.1Jkr>/Ncoa6<tm1.1Jkr> PMID:12446700
- Bmp4 (bone morphogenetic protein 4): Bmp4<tm2Blh>/Bmp4<tm2Blh> PMID:11485993

Identifier: MP:0012235
Synonyms: abnormal embryological hepatic plate; abnormal hepatic bud morphology; abnormal liver primordium morphology
Parent terms: is a abnormal liver development; is a abnormal hepatic diverticulum morphology
